Organism: Homo sapiens
Source: Enrichr library GeDiPNet 2023
Set type: genes associated with a disease
Resource: http://gedipnet.bicnirrh.res.in/

Genes (136):
ABCA4 ABCC6 ABCC8 ACD AGXT ALDH3A2 AP5Z1 APOE APPL1 ASXL1 ATXN1 BAP1 BLK BRAF C1QTNF5 C4A CCR1 CDH3 CDK4 CDKN2A CDKN2B CEL CHAT COL11A1 COL2A1
COL9A1 CTLA4 CTNS DPM1 ENPP1 ERAP1 ERCC2 ERCC3 ERCC4 ERCC5 FAS FGFR1 FZD4 GCK GNPTAB HADHA HBB HFE HLA-B HLA-DPA1 HLA-DPB1 HMOX1 HNF1A HNF4A HUWE1
ICAM1 IDUA IFNA2 IL10 IL12A IL12A-AS1 IL12B IL23R INS KCNJ11 KIF11 KLF11 KLHL7 KLRC4 KRAS LETM1 MAPRE2 MC1R MCOLN1 MEFV MFSD8 MGMT MIR182 MIR183 MIR96
MITF MLX MMACHC MMP9 MT-ATP6 MT-TE MT-TK MT-TL1 MTNR1A MTTP MYO5A NDUFAF1 NDUFAF3 NDUFB8 NDUFS2 NELFA NEU1 NEUROD1 NOD2 NOS2 NSD2 OCLN PANK2 PAX4 PDGFB
PDX1 PEX7 PHYH PKD2 PLOD1 POT1 PROS1 PRTN3 PTCH1 PTPN22 PTPRC RPE65 SAR1B SCO2 SDCCAG8 SIRT1 STAT3 STAT4 SURF1 TERF2IP TERT THY1 TINF2 TLR4 TMEM107
TNF TREX1 TRIM32 TTPA TUBB TULP1 TXN2 UBAC2 VEGFA VIM VSX1

Gene set: Retinal Diseases
